Organism: Candida albicans SC5314
Source: Gene Ontology annotations
Aspect: cellular component
Evidence codes: IBA biological aspect of ancestor; IGI genetic interaction; ISS sequence or structural similarity

Genes annotated directly (2):
- SCR1 (ncRNA): part of, ISS PMID:16600899
- SEC65: part of, IGI with SGD:S000004573 PMID:9723915; IBA

Genes annotated directly: part of, IBA (5):
CAALFM_C306970WA, CAALFM_C101940CA, CAALFM_C602470WA, SRP54, CAALFM_C403930CA

GO term: signal recognition particle, endoplasmic reticulum targeting
A ribonucleoprotein particle of 325 kDa composed of a 7S (300 nucleotide) RNA molecule and a complex of six different polypeptides. This binds both to the N-terminal signal peptide for proteins destined for the endoplasmic reticulum as they emerge from the large ribosomal subunit and also to the ribosome. This binding arrests further translation thereby preventing the proteins from being released into the cytosol. The SRP-ribosome complex then diffuses to the endoplasmic reticulum where it is bound to the signal recognition particle receptor, which allows resumption of protein synthesis and facilitates the passage of the growing polypeptide chain through the translocon. Through a process involving GTP hydrolysis, the SRP-SRP receptor complex dissociates and SRP returns to the cytosol. Of the six polypeptides of SRP the 54 kDa subunit (SRP54) is the central player. It contains an N-terminal GTPase domain and a C-terminal domain that binds directly to the signal peptide and the SRP RNA. Examples of this component are found in Mus musculus, Saccharomyces cerevisiae and Arabidopsis thaliana.
Identifier: GO:0005786
Synonyms: signal sequence receptor complex; SRP
Parent terms: is a signal recognition particle
